3-methylglutaconic aciduria type 3
Rattus norvegicus, Rat Genome Database disease ontology annotations

A 3-methylglutaconic aciduria that has material basis in mutation in homozygous mutation in the OPA3 gene on chromosome 19q13.32.

Identifier: DOID:0110004
Synonyms: 3-methylglutaconic aciduria, type III; autosomal recessive optic atrophy plus syndrome; autosomal recessive optic atrophy type 3; Costeff optic atrophy syndrome; Costeff syndrome; infantile optic atrophy with chorea and spastic paraplegia
Parent terms: is a autosomal recessive disease; is a 3-methylglutaconic aciduria; is a choreatic disease; is a hereditary spastic paraplegia; is a optic atrophy
Evidence codes: ISO sequence orthology; ISS sequence or structural similarity

Genes annotated directly (2):
- Opa1 (OPA1, mitochondrial dynamin like GTPase): ISO from ClinVar PMID:11440988
- Opa3 (outer mitochondrial membrane lipid metabolism regulator OPA3): ISO from CTD; ISO from OMIM; ISO from ClinVar PMID:11668429; 1 more
